Set: rpl6
Species: Homo sapiens
Database: Harmonizome dataset GeneRIF Biological Term Annotations
Description: ribosomal protein L6. Ribosomes, the organelles that catalyze protein synthesis, consist of a small 40S subunit and a large 60S subunit. Together these subunits are composed of 4 RNA species and approximately 80 structurally distinct proteins. This gene encodes a ribosomal protein that is a component of the 60S subunit. The protein belongs to the L6E family of ribosomal proteins. It is located in the cytoplasm. The protein can bind specifically to domain C of the tax-responsive enhancer element of human T-cell leukemia virus type 1, and it has been suggested that the protein may participate in tax-mediated transactivation of transcription. As is typical for genes encoding ribosomal proteins, there are multiple processed pseudogenes of this gene dispersed through the genome. Two alternatively spliced transcript variants encoding the same protein have been found for this gene. [provided by RefSeq, Jul 2008] (NCBI Entrez Gene Database, 6128)
Set type: biological term
Association: gene-biological term associations from literature-supported statements describing functions of genes
Measurement: association by literature curation

Genes (2):
CCNE1 RPL6
